negative regulation of astrocyte activation (GO:0061889)
Homo sapiens, miEAA, GO Annotations mature

microRNAs (2):
- hsa-miR-181b-5p
- hsa-miR-181c-5p
